Organism: Gallus gallus
Source: Gene Ontology annotations
Aspect: biological process
Evidence codes: IEA electronic annotation

Genes annotated directly (1):
- MTHFR (methylenetetrahydrofolate reductase): involved in, IEA

Further genes annotated to more specific terms (11):
MTR, ADI1, MTRR, BHMT2, MAT1A, ENOPH1, AHCYL2, AHCY, AHCYL1, MRI1, APIP

GO term: L-methionine metabolic process
The chemical reactions and pathways involving L-methionine (2-amino-4-(methylthio)butanoic acid), a sulfur-containing, essential amino acid found in peptide linkage in proteins.
Identifier: GO:0006555
Synonyms: methionine metabolism
Parent terms: is a sulfur amino acid metabolic process; is a proteinogenic amino acid metabolic process
Child terms with annotated genes: L-methionine catabolic process (1); L-methionine cycle (7); L-methionine biosynthetic process (3)
